Set: PMC6185869 F1
Species: Homo sapiens
Database: Enrichr library PFOCR Pathways 2023
Study: PMC6185869
Set type: genes read from a pathway figure of a published paper
Resource: https://pfocr.wikipathways.org/

Genes (14):
AKT1, AKT2, AKT3, BAD, GC, MTOR, PDK1, PIK3CA, PIK3CD, PIK3R1, PIK3R2, PTEN, TSC1, TSC2
